# aceruloplasminemia

Organism: Mus musculus
Source: Alliance of Genome Resources disease annotations
Evidence codes: IEA electronic annotation; TAS traceable author statement

An iron metabolism disease that has material basis in a mutation in the ceruloplasmin gene characterized by progressive neurodegeneration of the retina and basal ganglia and diabetes mellitus.

Associated genes (1):
- Cp (ceruloplasmin): implicated, TAS (Cp<tm1Hrs>) PMID:11461924; TAS (Cp<tm1Hrs>) PMID:10485908; TAS (Cp<tm1Yos>) PMID:18804145 | implicated via orthology, IEA based on CP (Hsa)

Identifier: DOID:0050711
Synonyms: CP-RELATED CONDITION; DEFICIENCY OF FERROXIDASE; familial apoceruloplasmin deficiency; hereditary hypoceruloplasminemia; NBIA10; neurodegeneration with brain iron accumulation-10
Parent terms: is a autosomal recessive disease; is a neurodegenerative disease; is a iron metabolism disease; is a inherited metabolic disorder
